Organism: Canis lupus familiaris
Source: Gene Ontology annotations
Aspect: molecular function
Evidence codes: IBA biological aspect of ancestor; IEA electronic annotation

Genes annotated directly (3):
- GK2: enables, IEA; IBA
- GK5: enables, IEA; IBA
- GK: enables, IEA

GO term: glycerol kinase activity
Catalysis of the reaction: ATP + glycerol = sn-glycerol 3-phosphate + ADP + 2 H+.
Identifier: GO:0004370
Parent terms: is a kinase activity; is a phosphotransferase activity, alcohol group as acceptor
